# SOX11 (SRY-box transcription factor 11)

Organism: Homo sapiens
Source: ChEA3 tissue library, liver
Content: genes co-expressed with the factor in samples of this tissue

Co-expressed genes (300):
FTH1P5, MTRNR2L13, FAT3, FREM2, EEF1A1P15, RBM20, PCDH9, RP11-147K6.2, RP11-126D17.1, EEF1A1P16, RP11-538P18.1, RP11-214N15.5, PRTG, RP6-29D12.3, RP11-313E4.1, GDF6, RPL4P4, RPS15AP9, RPS23P7, RPL7P5, RPL36AP6, RPS4XP21, PGAM1P9, RPS4XP17, EEF1A1P17,
AC009413.2, AC099535.4, RP11-697N18.1, LRP1B, RP11-93M12.1, SAR1AP1, RP11-204K16.1, RP11-272G22.2, SEPTIN7P8, RPSAP28, RP11-344H11.5, AC068137.13, EEF1A1P7, FTH1P2, RP11-3L10.2, RP11-369G6.2, WASF1, EEF1A1P12, RPL30P14, KRT8P4, ELAVL2, RPL4P3, AC092013.1, MYL6P2, COX5BP1,
EEF1A1P10, RPS3AP22, CTB-85P21.1, RPS19P1, RP11-343B5.1, WNT2B, AC006445.6, PCDH7, SLIT2, RPS8P6, RP11-416L21.2, PAICSP2, LIN28A, RP11-87O11.1, RP11-229A12.2, AC108039.1, RP11-305L7.5, VDAC1P3, RP11-388B24.4, MTRNR2L4, UNC5C, GTF2F2P1, DYNC2H1, SUCLA2P3, EPHA4,
RPL17P20, MEGF10, RP11-560G2.2, MEIS1, RPSAP31, AC092573.2, RPL10P1, CTD-2538A21.1, SHC1P1, PTP4A1P2, AF131215.1, FZD3, MTRNR2L11, RPL34P33, AC079305.5, EEF1B2P2, PCDH11X, RP11-3L10.3, TLL1, PTPN13, MEIS2, RPSAP11, PCDHGB6, SOD2P1, RP11-613H2.2,
BMP5, SEMA3D, RP11-361A23.3, TPM1, TBCAP2, ISL1, BMPR1A, RP11-44N17.2, NPM1P43, TRIM13, PGAM1P2, PLEKHG4B, SPSB4, ZNF714, C1orf198, AP000619.6, TGFB2, RP11-307I14.2, BTF3P7, TET1, LRP2, HCN4, MTRNR2L1, ANKRD45, TMSB15A,
SIX6, MTRNR2L12, ZNF208, KLRF2, PDE3A, RAD23BP2, NAALAD2, MTRNR2L10, EFNA5, ZNF286A, SSBP2, RP11-543B16.2, NXPH2, HNRNPH1P2, RP11-51O6.1, MEST, RP11-30K9.7, PCDH17, SFRP2, SCUBE3, RP11-52I18.1, WWP1P1, RAB12, RP11-275A14.1, NAP1L3,
RPS6KA6, RPL17P25, SLC35F1, RP11-508N12.3, FOXP1, CDV3P1, COLEC12, ATF7IP, EDNRA, ZNF260, SNX6P1, DNMT3A, ZNF625, TTLL7, PCDHB2, FOCAD, REST, CCND2, VDAC1P10, UBXN2A, RP11-296A18.5, TNFSF13B, COP1P1, CCT4P1, RP11-28P17.3,
PLEKHA3, TBPL2, TENM3, EEF1A1P29, RP11-672L10.5, NBEA, UBE2WP1, RPL24P4, RP4-597J3.1, ERC2, DCLK3, CCDC141, CRB1, GS1-590J6.2, ZNF426, PHACTR2, PDGFC, CSRNP3, AC006509.7, TTN, SMAD2, KCNJ2, TP63, SLITRK2, RBMS3,
RPL17P51, TDRD12, RIOK3P1, MSANTD3-TMEFF1, SENP5, DOCK7, RNF168, FRAS1, RP11-484L7.1, SIX3, RP11-373A6.1, SLITRK5, RP3-486I3.4, ZNF518B, OR56A1, MTND4P1, SESN3, PNMA8A, PCDHA9, CNN2P10, PTPRD, RIMS2, SLC24A2, CYCSP48, NAP1L1,
SEMA3A, ZNF730, OR13K1P, ZNF626, RO60, ALX1, FER, ZNF43, CTD-2122P11.1, XKR5, DR1, MARCKSL1P2, LRRN4, SHOX, FAT2, CADM1, SENP7, RPS15AP25, TSPYL3, ME2, AC114755.4, ZNF876P, STX7, TNIP3, GUCY1A2,
PAFAH1B2, PCDHA5, MBD5, PFN2, RPSAP48, RFX3, PCDHGA10, ZNF570, ZNF732, RP11-452K20.1, NABP1, ADAMTS12, ZNF738, RP11-7D5.2, ZNF462, RPL7AP38, PIK3C3, AP1S2, GJD2, PARD6B, RP4-803A2.1, ATAD3C, EIF4E, PTGES3L, SEPTIN7,
RIT1, PLD5, ZNF333, PLCE1, RP3-499B10.3, RP11-628J14.1, ZNF121, ARPP19, VPS8, MIB1, ZSCAN23, PAN3, LOXL3, PLEKHA8, SCLT1, ADGRL3, DAAM1, NEUROD1, ACVR2B, MOB1A, RP11-420K10.1, AC080125.1, MTRNR2L6, RP11-24B13.2, NOP56P2
